Set: p53 pathway feedback loops 2 Homo sapiens P04398
Species: Homo sapiens
Database: Enrichr library Panther 2016
Set type: genes taking part in a curated pathway
Resource: http://www.pantherdb.org/pathway/

Genes (45):
KRAS, TP53, MAPK12, PIK3C2A, PPP2CB, CDKN1A, CCNA1, PTEN, PIK3C2B, SIAH1, CCNG1, PIK3CA, AKT3, PPM1D, RBL1, AKT1, PIK3CD, PIK3R5, AKT2, MAPK14, MDM2, PIK3C2G, PIK3CG, PIK3R3, CDK2,
RB1, ATM, PIK3R1, CCNE1, PIK3CB, HRAS, MAPK13, ATR, CCNA2, CTNNB1, NRAS, PDPK1, PIK3R2, PPP2CA, MAPK11, MDM4, MYC, PIK3C3, TP63, TP73
